Gene set: Positive Regulation of Secondary Metabolite Biosynthetic Process (GO:1900378)
Species: Homo sapiens
Database: Enrichr library GO Biological Process 2026
Set type: genes annotated to a Gene Ontology biological process
Resource: http://www.geneontology.org/

Genes (9):
- APPL1 (adaptor protein, phosphotyrosine interacting with PH domain and leucine zipper 1)
- MC1R (melanocortin 1 receptor)
- ATP7A (ATPase copper transporting alpha)
- CDH3 (cadherin 3)
- POMC (proopiomelanocortin)
- ZEB2 (zinc finger E-box binding homeobox 2)
- GIPC1 (GIPC PDZ domain containing family member 1)
- TYRP1 (tyrosinase related protein 1)
- OPN3 (opsin 3)
